Organism: Mus musculus
Source: miEAA, miRTarBase mature

microRNAs (7):
mmu-miR-155-5p, mmu-miR-466d-5p, mmu-miR-466i-5p, mmu-miR-466k, mmu-miR-466l-5p, mmu-miR-5132-5p, mmu-miR-877-5p

microRNA set: Mafb
